Carnitine Palmitoyl Transferase Deficiency II
Homo sapiens, PathWhiz, Enrichment Map gene sets

Identifier: PW000517

Genes (14):
ACAA2, ACADL, ACADM, ACADS, ACADSB, ACADVL, ACAT1, ACSL1, CPT1A, CPT2, ECHS1, GCDH, HADHA, HADHB
